Organism: Homo sapiens
Source: Enrichr library Rare Diseases AutoRIF ARCHS4 Predictions
Set type: genes associated with a disease
Resource: https://amp.pharm.mssm.edu/geneshot/

Genes (200):
ABLIM2, ABRA, ACHE, ACTA1, ACTN2, ACTN3, ADSS1, AGL, AHSP, ALPK3, AMPD1, ANK1, ANKRD2, ANKRD23, APOBEC2, ART1, ART3, ASB10, ASB11, ASB15, ASB2, ASB5, ATP1B4, ATP2A1, BIN1,
C10orf71, CACNA1S, CACNB1, CACNG1, CALML6, CAND2, CASQ1, CAVIN4, CH17-472G23.4, CKM, CKMT2, CLCN1, CLIC5, CLTCL1, CMYA5, COQ8A, CORO6, COX6A2, CRAT, CSRP3, DCAF6, DHRS7C, DUSP13B, DUSP26, DUSP29,
DYRK1B, ENO3, FBP2, FBXO40, FHL1, FHL3, FITM1, FKBP4P6, FSD2, FXYD1, FYCO1, GAMT, GBP1P1, GPR35, GYS1, HJV, HSPB6, HSPB8, IGKV1D-37, JPH1, JPH2, KBTBD12, KCNJ12, KIF1C, KLF1,
KLHL30, KLHL31, KLHL34, KLHL38, KLHL40, KLHL41, KLLN, LDB3, LDHD, LMOD2, LMOD3, LRRC14B, LRRC2, LRRC20, LRRC39, MACROD1, MB, MSS51, MUSTN1, MYADML2, MYBPC1, MYBPC2, MYF6, MYH1, MYH2,
MYH7, MYL1, MYL11, MYLK2, MYO18A, MYO18B, MYOM1, MYOM2, MYOM3, MYOT, MYOZ1, MYOZ3, MYPN, NEB, NRAP, NT5C1A, OBSCN, PACSIN3, PADI2, PCNX2, PDLIM3, PEBP4, PERM1, PFKFB1, PFKM,
PGAM2, PGM1, PHKA1, PLPP7, PPARA, PPDPFL, PPP1R1A, PPP1R3A, PPP1R3C, PRKAG3, PROB1, PTP4A3, PYGM, RAB12, RBM24, RNF123, RP11-451G4.2, RP11-766F14.2, RPL3L, RPL7P3, RTN2, RYR1, SCN1B, SCN4A, SEMA6C,
SGCA, SGCG, SH3BGR, SHISA4, SLC25A4, SLN, SMCO1, SMPX, SMTNL1, SMTNL2, SMYD1, SNTA1, SPEG, SPTB, SRL, SRPK3, STAC3, STYXL2, SULT1A1, SVIL, SYNPO, SYNPO2L, SYPL2, TACC2, TCAP,
TCEA3, TMEM38A, TMEM52, TMOD4, TNNC1, TNNC2, TNNI1, TNNI2, TNNT1, TNNT3, TPM2, TRDN, TRIM10, TRIM54, TRIM72, TTN, TXLNB, UCP3, UNC45B, USP13, VGLL2, WNT3A, XIRP2, YBX3, YIPF7

Gene set: Marginal glioneuronal heterotopia
